Set: GOMF_PROTEIN_CONTAINING_COMPLEX_BINDING
Species: Mus musculus
Database: MSigDB 2026.2.Mm, GO molecular function
Description: protein-containing complex binding
Exact source: GO:0044877

Members (1624):
2300002M23Rik, Aak1, Aanat, Abca1, Abcc9, Abce1, Abcf1, Abi3, Abi3bp, Abitram, Abl1, Ablim1, Ablim2, Ablim3, Acd, Ache, Actn1, Actn2, Actn3, Actn4, Actr2, Actr3, Actr6, Acvr1, Acvr1b,
Acvr1c, Acvr2a, Acvr2b, Acvrl1, Adam15, Adam17, Adam18, Adam24, Adam25, Adam26a, Adam8, Adam9, Adcy2, Adcy4, Add1, Add2, Add3, Adgrg1, Adgrg6, Adm2, Adora1, Adora2a, Adra2a, Adrb2, Adrm1,
Adrm1b, Adss1, Aebp1, Afdn, Afg2a, Afg2b, Agap2, Ager, Ago2, Aif1, Aif1l, Ajap1, Ajuba, Akap5, Akt1, Alad, Aldh1l1, Aldoc, Alox5ap, Ambp, Amer1, Amfr, Amigo3, Amotl2, Amph,
Ang, Ang2, Ang4, Ang5, Ang6, Angptl3, Ank1, Ank2, Ank3, Ankrd54, Anp32a, Antxr1, Anxa2, Anxa6, Anxa7, Anxa8, Ap1ar, Ap1g1, Ap2a1, Ap2a2, Ap2b1, Ap3b1, Ap3b2, Ap3d1, Ap3m1,
Ap3m2, Ap3s1, Ap3s2, Apba1, Apbb1, Apc, Apcs, Apex1, Apoa1, Apoa2, Apobec1, Apoe, App, Appl1, Appl2, Arhgap27, Arhgap35, Arid1a, Arid1b, Armh4, Arnt, Arnt2, Arpc1b, Arpc2, Arpc3,
Arpc4, Arpc5, Arrb1, Arrb2, Atf1, Atf2, Atg101, Atm, Atmin, Atp5f1d, Atp5f1e, Atp5if1, Atp5me, Atp5pb, Atp5pd, Atp5pf, Atp5po, Atp6v0d1, Atp6v1b1, Atr, Avil, B2m, Bag3, Bag4, Bag6,
Bak1, Bax, BC051665, Bcap31, Bckdha, Bckdhb, Bcl10, Bcl2, Bcl2a1a, Bcl2a1b, Bcl2a1c, Bcl2a1d, Bcl2l1, Bcl2l11, Bcl2l2, Becn2, Bhmt, Bicd1, Bicd2, Bik, Bin1, Birc2, Birc3, Bloc1s3, Bloc1s4,
Bloc1s5, Bloc1s6, Bltp3b, Bmp2k, Bok, Bop1, Braf, Brd4, Brk1, C1qa, C1qb, C1qbp, C1qc, C1qtnf1, C4a, C4b, C8a, C8b, Cabin1, Cacnb2, Calca, Calr, Caly, Camsap1, Camsap2,
Camsap3, Capg, Capn2, Capns1, Capza1, Capza2, Capza3, Capzb, Carmil1, Carmil2, Cask, Casp3, Casp8, Casr, Cav1, Cav2, Cav3, Cbx5, Ccbe1, Ccdc146, Ccdc47, Ccn1, Ccn2, Ccn3, Ccn4,
Ccn5, Ccn6, Ccnb1, Ccnd1, Ccne1, Ccnf, Cd151, Cd160, Cd177, Cd1d1, Cd226, Cd2ap, Cd2bp2, Cd300lg, Cd36, Cd4, Cd40lg, Cd47, Cd63, Cd74, Cd81, Cd8a, Cd9, Cd93, Cdc20,
Cdc20b, Cdc42bpb, Cdca5, Cdh13, Cdh17, Cdh2, Cdh26, Cdh5, Cdk2, Cdk4, Cdk5r1, Cdk5rap1, Cdk5rap2, Cdk5rap3, Cdk7, Cdkn1a, Cdkn1b, Cdkn1c, Ceacam2, Cebpa, Cebpe, Cebpg, Cel, Cenpf, Cep131,
Cetn1, Cetn2, Cetn3, Cetn4, Cfap100, Cfap73, Cfdp1, Cfh, Cfl1, Cfl2, Cflar, Cftr, Cgas, Chadl, Chd1l, Chm, Chmp6, Chrna3, Chrna4, Chrna5, Chrnb2, Chrnb4, Chuk, Cib2, Ciita,
Cinp, Cir1, Ckap5, Clasp2, Clhc1, Clic4, Clmn, Clnk, Clspn, Clta, Clu, Cnga2, Cnga4, Cngb1, Cnn1, Cnn2, Cnn3, Cntf, Coch, Cog2, Col16a1, Col3a1, Col4a3, Col6a1, Col6a2,
Col6a4, Colec12, Comp, Coro1a, Coro1b, Coro1c, Coro2a, Coro2b, Coro6, Coro7, Cotl1, Cpd, Cpeb1, Cpeb2, Cpeb3, Cpeb4, Cps1, Cpsf6, Crb2, Crebbp, Crhr1, Cript, Crp, Crtap, Cryab,
Csde1, Csnk2a1, Csnk2b, Cspg4, Ctbp2, Ctnna1, Ctnna2, Ctnna3, Ctnnal1, Ctnnb1, Cts3, Cts8, Ctsb, Ctsh, Ctsj, Ctsk, Ctsl, Ctsm, Ctss, Cttn, Cul2, Cx3cl1, Cxadr, Cxcl12, Cyfip1,
Cyrib, Dab2, Dab2ip, Dag1, Dap, Dapl1, Dbn1, Dbnl, Dclre1b, Dcn, Dctn2, Dctn6, Ddb1, Ddb2, Ddr1, Ddr2, Ddx39b, Ddx3x, Ddx5, Denr, Depdc5, Derl1, Derl2, Derl3, Det1,
Dhx29, Dhx33, Dhx34, Dhx9, Disc1, Dlg2, Dlg4, Dlgap1, Dmd, Dmtn, Dnaaf1, Dnaaf8, Dnai3, Dnaja3, Dnajb2, Dnajc1, Dnajc2, Dnm1, Dnm1l, Dnm2, Dnttip1, Dock2, Dpp4, Drd1, Drd2,
Dspp, Dst, Dstn, Dtnbp1, Dync1i1, Dync1i2, Dynll1, Dynll2, Dzip1, Ecm2, Ecpas, Eed, Eef2, Eefsec, Efhd2, Efl1, Egfr, Ehbp1, Ehbp1l1, Eif1, Eif1a, Eif1b, Eif2a, Eif2s1, Eif3c,
Eif3k, Eif4a3, Eif4a3l1, Eif4a3l2, Eif5a, Eif5a2, Eif6, Elk1, Elob, Eloc, Emilin1, Emp2, Eno1, Eno2, Eno3, Ep300, Epb41, Epb41l2, Epcam, Ephb1, Ephb2, Epop, Eps8l1, Eps8l2, Eral1,
Erbb2, Erc2, Ercc5, Eri1, Ermn, Esm1, Espn, Espnl, Esr1, Exoc4, Ezh1, Ezh2, Ezhip, Ezr, F11r, F2r, F2rl1, Fadd, Fap, Fas, Fbln1, Fbln5, Fbn1, Fbxo5, Fcamr,
Fcer1a, Fcer1g, Fcer2a, Fcgr1, Fcgr2b, Fcgr3, Fcgrt, Fcho1, Fcmr, Fermt1, Fermt2, Fermt3, Fgd4, Fgf1, Fgf2, Fgfr1, Fgr, Fhod1, Fhod3, Flcn, Flii, Flna, Flnb, Flnc, Flt3,
Fmnl1, Fmnl2, Fmnl3, Fmr1, Fn1, Fos, Frmd5, Frrs1l, Fscn1, Fscn2, Fscn3, Fst, Fstl3, Fxr1, Fyb1, Fyn, Fzd4, Fzd5, Fzr1, G3bp1, Gabra6, Gabrb3, Gabrr1, Gad1, Gad2,
Garre1, Gas2, Gas2l1, Gas2l2, Gas2l3, Gas7, Gbp2, Gbp2b, Gch1, Gchfr, Gclc, Gclm, Gemin4, Gemin5, Gfap, Gfra1, Gga3, Git1, Git2, Gjb6, Gli3, Glra1, Glrb, Glyr1, Gm13271,
Gm13275, Gm13276, Gm13283, Gm20379, Gm49336, Gmfb, Gmfg, Gna11, Gna12, Gna13, Gna14, Gna15, Gnai1, Gnai2, Gnai3, Gnal, Gnao1, Gnaq, Gnas, Gnat1, Gnat2, Gnat3, Gnaz, Gnb1, Gnb2,
Gnb3, Gnb4, Golga2, Gp5, Gp6, Gpc1, Gpihbp1, Gpnmb, Gpsm2, Grb2, Gria1, Gria2, Grin1, Grin2a, Grin2b, Grip1, Gsk3b, Gsn, Gtpbp10, Gtpbp4, Gtpbp6, Gtsf1l, Gtsf2, Gucy1a1, Gucy1a2,
Gucy1b1, Gucy2e, Gucy2f, Guf1, H1f0, H1f1, H1f10, H1f2, H1f3, H1f4, H1f5, H1f6, H1f8, H1f9, H2-Aa, H2-Ab1, H2-D1, H2-DMa, H2-DMb1, H2-DMb2, H2-Ea, H2-Eb1, H2-Eb2, H2-K1, H2-Oa,
H2-Ob, H2-Q1, H2-Q10, H2-Q2, H2-Q4, H2-Q6, H2-Q7, H2-T23, H2az1, Habp4, Hadha, Hadhb, Hbb-bh1, Hbb-bs, Hbb-y, Hcls1, Hcn2, Hdac1, Hdac6, Helb, Helz, Hes1, Hexb, Hexim1, Hgf,
Hif1a, Hip1, Hip1r, Hira, Hk1, Hmbox1, Hmga2, Hmgb1, Hmgn1, Hmgn2, Hmgn3, Hmgn5, Hnf1b, Hnf4a, Hnrnpab, Hnrnpc, Hnrnpk, Hnrnpu, Homer1, Homer2, Hotair, Hp1bp3, Hps6, Hr, Hras,
Hrg, Hsd17b12, Hsp90aa1, Hsp90b1, Hspa4, Hspa5, Hspa8, Hspd1, Hspg2, Htr2a, Ibsp, Icam1, Icam2, Icam4, Icam5, Id1, Ide, Ifih1, Ifna1, Ifna11, Ifna12, Ifna13, Ifna14, Ifna15, Ifna16,
Ifna2, Ifna4, Ifna5, Ifna6, Ifna7, Ifna9, Ifnab, Ifnb1, Ifne, Ifnk, Ifrd2, Ift56, Ift70a1, Ift70a2, Ift70b, Iftap, Igbp1, Igf1, Igf1r, Igf2, Igf2r, Ighg1, Ighg2b, Ighg2c, Ighg3,
Ighmbp2, Ihh, Ikbkb, Ikbkg, Il12b, Il1b, Ilk, Impact, Ina, Inca1, Ing2, Inha, Inhba, Insr, Ip6k2, Iqcb1, Iqgap1, Iqgap2, Iqgap3, Irs1, Isg15, Ist1, Itch, Itga1, Itga10,
Itga11, Itga2, Itga2b, Itga3, Itga5, Itga6, Itga7, Itga9, Itgad, Itgal, Itgav, Itgb1, Itgb1bp1, Itgb1bp2, Itgb2, Itgb2l, Itgb3, Itgb4, Itgb5, Itgb6, Itgb7, Itgb8, Itgbl1, Itpr1, Itpr3,
Itprid2, Jam2, Jam3, Jaml, Jchain, Jdp2, Jmjd6, Jmy, Jun, Jup, Kash5, Kat5, Kat6b, Katna1, Katnb1, Kbtbd13, Kcnab2, Kcnd2, Kcne1, Kcnh1, Kcnh2, Kcnh5, Kcnh6, Kcnh7, Kcnip1,
Kcnip2, Kcnma1, Kcnn1, Kcnn3, Kcnq1ot1, Kctd2, Kctd5, Kdr, Khdrbs1, Kif3a, Kif3b, Kif5a, Kif5b, Kifap3, Klhl17, Klrc1, Klrc2, Klrc3, Klrd1, Kpnb1, Kptn, Kras, Krt19, Krt8, L1cam,
L3mbtl1, Lama5, Lamb1, Lamb2, Lamb3, Larp1, Lasp1, Lca5, Lck, Lcp1, Ldlr, Ldlrap1, Letm1, Letm2, Letmd1, Lgals3, Lgals8, Lilra6, Lilrb4a, Lima1, Limd2, Lims1, Lin37, Lipc, Lmbrd1,
Lonrf2, Lox, Lpl, Lrp1, Lrp12, Lrp2, Lrp8, Lrrc15, Lrrk2, Lrrn3, Lsr, Ltc4s, Ltn1, Lum, Luzp1, Lyn, Lypd10, Lypd11, Lztfl1, M6pr, Macf1, Macroh2a1, Madcam1, Maf, Mafb,
Magi2, Malsu1, Map1a, Map1b, Map1s, Map2k1, Map3k1, Map3k13, Map3k20, Mapk8ip2, Mapt, Marcks, Marcksl1, Marf1, Max, Mb21d2, Mbtd1, Mcl1, Mcm8, Mcm9, Mcrip2, Mcts1, Mcur1, Mdm2, Med1,
Med24, Megf10, Met, Mettl17, Mfap2, Mff, Mfge8, Micall1, Micall2, Mif, Misp, Mlc1, Mlh1, Mlkl, Mllt10, Mllt6, Mmp12, Mmp13, Mmp14, Mmp3, Mmp9, Mpo, Mprip, Mptx1, Mptx2,
Mpv17l2, Mr1, Mrc2, Mrm2, Mrrf, Ms4a1, Ms4a2, Msh2, Msh6, Msr1, mt-Cytb, Mta3, Mterf4, Mtg2, Mthfr, Mtif2, Mtif3, Mtor, Mtres1, Mtrfr, Mtss1, Mttp, Muc4, Mutyh, Myc,
Myh1, Myh10, Myh11, Myh13, Myh14, Myh15, Myh2, Myh3, Myh4, Myh6, Myh7, Myh7b, Myh8, Myh9, Myl4, Myo10, Myo16, Myo18a, Myo18b, Myo1a, Myo1b, Myo1c, Myo1d, Myo1e, Myo3a,
Myo5a, Myo6, Myo7a, Myo9a, Myo9b, Naa10, Naa15, Naa16, Nacc2, Nap1l4, Napa, Nasp, Nck2, Nckap1l, Nckipsd, Ncln, Ncoa1, Ncoa2, Ncoa3, Ncor2, Ndel1, Ndufa4, Ndufa8, Ndufa9, Ndufab1,
Ndufaf2, Neb, Nebl, Nectin1, Nefh, Nefl, Nefm, Neil3, Nemf, Nexn, Nf2, Nfe2l1, Nfkb1, Nfkbia, Nfyb, Ngfr, Nherf1, Nid1, Nipbl, Nisch, Nlgn1, Nmd3, Nme1, Noc2l, Nod1,
Nod2, Nog, Nolc1, Nomo1, Nopchap1, Npas4, Nphs1, Nploc4, Npm1, Npnt, Nptxr, Nr0b2, Nr1h3, Nr1h4, Nr3c1, Nr3c2, Nrap, Nras, Nrg1, Nrxn1, Nsf, Nsun4, Ntsr1, Ntsr2, Nuf2,
Numa1, Nup54, Nup62, Nvl, Oaz1, Oca2, Ocm, Ogt, Ola1, Opa1, Otof, Oxa1l, P2rx1, P2rx2, P2rx6, P3h4, P4hb, Pafah1b1, Pafah1b2, Pafah1b3, Pak1, Pakap, Panx1, Panx2, Parp1,
Parp2, Parva, Pcna, Pcolce, Pcolce2, Pcsk9, Pcx, Pdcl, Pde6g, Pdgfa, Pdgfb, Pdgfra, Pdia4, Pdk1, Pdk2, Pdp1, Pdx1, Pdzk1, Pelo, Pes1, Pex1, Pex26, Pex6, Pfkp, Pgf,
Phax, Phf6, Phpt1, Pi4k2a, Pick1, Pigr, Pik3r5, Pim1, Pink1, Pinx1, Pip, Pira12, Pira13, Pira2, Pirb, Pitx2, Piwil1, Pknox2, Plcb2, Plec, Plk1, Plk2, Plp1, Plpp3, Pls1,
Pls3, Pltp, Pms2, Podn, Pof1b, Poldip3, Pon1, Ppara, Ppfia2, Ppia, Ppib, Ppih, Ppp1ca, Ppp1cc, Ppp1r42, Ppp1r9a, Ppp1r9b, Ppp2ca, Ppp2r2a, Ppp2r2b, Ppp3ca, Ppp3cb, Ppp4c, Ppp5c, Pqbp1,
Prickle1, Prkaa1, Prkaa2, Prkaca, Prkag1, Prkar2a, Prkca, Prkcsh, Prkcz, Prkn, Prmt1, Prmt2, Prmt5, Prmt7, Prnp, Pros1, Prpf31, Prpf6, Prph, Prr7, Psmb9, Psmd14, Psme4, Psmf1, Psmg1,
Psmg3, Psmg4, Ptcd3, Ptch1, Pten, Ptk2, Ptk2b, Ptn, Ptpn2, Ptpra, Ptprc, Ptprf, Ptprn, Ptprz1, Pttg1, Ptx3, Pvalb, Pwwp2a, Pwwp2b, Pwwp3a, Pxn, Pym1, Pzp, Rab29, Rab32,
Rab38, Rab7, Rac1, Rack1, Rad18, Rad23a, Rad23b, Rad50, Rad51, Raf1, Ran, Ranbp2, Rap1a, Rap1b, Rapgef4, Rarb, Rasa1, Rbfa, Rbm3, Rbm39, Rbp4, Rbpj, Rbx1, Rc3h1, Rcc1,
Rcsd1, Rela, Rell2, Rest, Rho, Rictor, Rims2, Ripk1, Ripk3, Rnasel, Rnf135, Rnf168, Rnf169, Rnf185, Rnf4, Rnf5, Rnu11, Rpain, Rph3a, Rpl23a, Rpl35, Rpl35a, Rplp1, Rplp1rt, Rplp2,
Rpn2, Rps2, Rps21, Rps3, Rpsa, Rptor, Rras, Rs1, Rtn4, Rtn4r, Rxra, Rxrb, S1pr2, S1pr3, Sacs, Sag, Sall1, Sall2, Samd1, Samd14, Samtor, Sap30l, Sbds, Scamp5, Scap,
Scarb1, Scarf1, Scfd1, Scin, Scp2, Sdcbp, Sec61a1, Sec61a2, Sec61b, Sec61g, Secisbp2, Secisbp2l, Selp, Sema7a, Septin7, Serbp1, Serpinh1, Sesn2, Sf3b3, Sgta, Sh2b3, Shank1, Shank3, Sharpin, Shc1,
Shfl, Shroom1, Shroom2, Shroom3, Shroom4, Shtn1, Sidt2, Sin3a, Sipa1l1, Sirt6, Six2, Skap1, Skil, Skint2, Slc11a2, Slc25a3, Slc25a46, Slc26a5, Slc27a5, Slc30a3, Slc34a1, Slc3a1, Slc4a1, Slc6a16, Slc6a3,
Slc6a4, Slf1, Slf2, Slfn1, Slfn14, Slfn2, Slfn3, Slfn4, Smad3, Smad4, Smad7, Smarca1, Smarca4, Smarca5, Smc1a, Smc3, Smg6, Smim26, Snca, Snd1, Snrnp70, Snrpa, Snrpb, Snrpb2, Snrpc,
Snrpd1, Snrpd2, Snrpd3, Snrpe, Snrpg, Snrpn, Snx3, Snx9, Sorl1, Sort1, Sparc, Spata2, Spata33, Spcs1, Spp1, Spta1, Sptan1, Sptb, Sptbn1, Sptbn2, Sptbn4, Sptbn5, Sqstm1, Src, Srebf1,
Srgn, Srp19, Srp54a, Srp68, Srp72, Srpra, Srrt, Sspn, Ssrp1, St13, Stab1, Stab2, Stau2, Stk11, Stk19, Stoml2, Strada, Strap, Strn, Strn3, Strn4, Stx1a, Stx7, Stxbp3, Suclg1,
Suclg2, Supt16, Supt6, Sval2, Svep1, Svil, Syde1, Syk, Syne1, Syne3, Synj1, Syp, Sytl4, Tab1, Taco1, Taf7, Tagln2, Tagln3, Tap1, Tap2, Tapbp, Tapbpl, Tbc1d5, Tbc1d7, Tcam1,
Tef, Telo2, Tepsin, Terf2, Tfpt, Tfrc, Tg, Tgfb1, Tgfb2, Tgfb3, Tgfbi, Tgfbr1, Tgfbr2, Tgfbr3, Thbs1, Thbs4, Thra, Thy1, Tifab, Timm50, Timp2, Tll1, Tln1, Tln2, Tlr2,
Tma16, Tmco1, Tmed10, Tmem131, Tmem147, Tmem201, Tmem223, Tmem258, Tmem70, Tnc, Tnfrsf1a, Tnks1bp1, Tnn, Tnnc1, Tnni3, Tnnt2, Tnr, Tnxb, Top1, Top2b, Tpm1, Tpm2, Tpm3, Tpm4, Tpr,
Tradd, Traf2, Trem2, Trex1, Triobp, Trpm3, Trpv4, Tsc2, Tsg101, Tshr, Tsn, Tsnax, Tspan4, Tspan8, Tssc4, Tssk1, Tssk2, Tssk4, Tssk6, Tstd1, Ttc5, Ttn, Ttr, Tub, Tuba1a,
Tubb5, Tulp1, Tulp2, Tulp3, Tusc3, Twf1, Twf2, Txn2, Txnrd2, Uba3, Ubac1, Ubd, Ube2s, Ublcp1, Ubxn1, Uchl1, Uchl5, Ufd1, Ugt1a6a, Ugt1a6b, Uhmk1, Ulk1, Umod, Unc13a, Ung,
Unk, Upf1, Uqcc5, Uqcrb, Uqcrc1, Uqcrc2, Uqcrfs1, Uqcrh, Usf1, Usf2, Ush1c, Ush1g, Ush2a, Usp13, Usp14, Usp16, Utrn, Vamp2, Vapa, Vcam1, Vcl, Vcp, Vdac1, Vhl, Vil1,
Vill, Vinac1, Vipas39, Vldlr, Vps16, Vps33a, Vps33b, Vps4a, Vps4b, Vrk1, Vtn, Vwf, Wasf1, Wasf2, Wasf3, Washc2, Wdr1, Wdr12, Wdr45b, Wdr47, Wfs1, Whamm, Wiz, Wrap53, Wrn,
Xirp1, Xirp2, Xpc, Xpo5, Xrcc5, Xrcc6, Ybx2, Ybx3, Ythdf1, Ythdf3, Ywhab, Ywhae, Ywhaz, Zc3h12a, Zc3h18, Zfand1, Zfp36, Zfp423, Zfp574, Zfp593, Zfp598, Zfp622, Zfp827, Znhit1
